Organism: Homo sapiens
Source: Harmonizome dataset GeneRIF Biological Term Annotations
Set type: biological term
Association: gene-biological term associations from literature-supported statements describing functions of genes
Measurement: association by literature curation

Genes (208):
LHB, CELF1, PF4, IDH1, STAT5B, PRLR, ATF3, HIF1A, PGF, SMN2, IVL, IGFBP5, EPHA2, CYP3A5, STAT3, CXCL11, SRSF3, IL10, CCND1, IGFBP3, CCNB2, ACE, SCN1A, FGFR2, PPARG,
HBEGF, CYP2D6, PDPN, ASL, HAVCR1, SERPINE1, MYLK, EPHX1, TXNIP, PRM1, APP, APOB, ALDH2, ADH1B, TNNT1, ERBB2, PKM, ST14, PROC, MUC5AC, AGT, GHRL, PSEN2, FADS1, IFNG,
TLX1, MC4R, CDH3, IL18, LPL, HLA-C, CCL22, BCL2, APOA1, IL4, MSH2, PTGS2, CYP1A1, LEP, TRIM5, TNFSF11, TAP1, CASP3, CYP2C19, PPP3CA, ANGPT1, EGFR, NAT2, CYP1B1, AGR2,
S100B, PTP4A3, CHKB, C3, PRM2, IRS2, THBS1, NR1H3, NEFH, GSTA1, PTGS1, IGF1, SYNC, NCF1, CYP2A6, AR, IL1RN, CYP2B6, ALOX15, HTATSF1, FANCD2, GSTM1, ING1, ENPP1, ARMS2,
RBP4, MYOC, DRD4, CXCR4, TP53, NGF, CD38, MAPT, ANGPT2, SPP1, TNFRSF1A, ALDH1A1, SYNM, AGTR1, UGT1A, TEK, VWF, FDFT1, KDR, FLT3, IL5, FMR1, LAPTM4B, CXCL12, BIRC5,
PPBP, ANXA2, TNF, SP3, IL6, GABRA1, HTR2A, HSD17B1, KLK3, AGER, PSENEN, IRS1, TIMP1, CCR10, ADIPOQ, HLA-DRB1, KRT19, ENG, ITGB1, TNFRSF11B, EPCAM, GPX1, IL1A, CXCL10, CYP2C9,
PPP1R1B, CCNB1, BAX, PARP1, SLC2A1, ELAVL1, IL1B, UGT2B7, MTRR, TF, MMP2, MLH1, F8, SMN1, TFPI, IGFBP4, CFH, CCNA1, ABCB1, BAD, MMP9, GABRB2, TIMP2, ESR2, MMP8,
PRDX2, PSEN1, PROS1, APOE, STAT5A, TCF7L2, HNF4A, BRCA1, SCNN1A, CASP9, GSTT1, VEGFA, CHRNA7, PECAM1, PGR, HMOX1, GSTP1, NR1I2, BMP2, INSR, AQP4, ZFP36, CCL27, MAD2L1BP, CYP3A4,
MGAM, GABRA3, GABRA5, HAVCR2, DRD2, HTR1A, F5, BCL2L1

Gene list: ratios
